Mesenchymal Stem cell:Umbilical Cord Blood
Homo sapiens, Enrichr library CellMarker Augmented 2021

Set type: marker genes of a cell type
Resource: http://biocc.hrbmu.edu.cn/CellMarker/

Genes (99):
PLEK TNFRSF14 SLFN11 DHX58 OAS2 CD93 HCLS1 EVI2A CMAHP GAB3 SLA IL7R TRPV2 FERMT3 PHF11 STAT6 ALOX5AP CTSS MVP IFI16 PSMB8 TNFRSF1B TRIM22 TMEM204 RFTN1
TAPBPL WIPF1 MOB3C GIMAP1 GIMAP4 FLI1 APBB1IP CASP1 ADCY4 NCF4 APOL3 IRF9 PARVG LAPTM5 GIMAP7 HLA-DPB1 IRAK3 BTN3A3 TYROBP ARHGDIB SAMD9L CD4 ZFP36 NLRC5 LGALS9
EVI2B HLA-E HLA-DPA1 RIPK3 CD74 WDFY4 CSF1R HLA-B IL16 FCER1G DPYD DOCK10 CARD16 UBA7 PECAM1 SRGN CLEC2B LSP1 DOK2 ENG TLR1 FGR VAMP5 GBP3 IFI44
GBP2 HLA-DRA FGL2 LY96 STAT5A CSF2RB DOCK2 LCP2 CPQ C3AR1 SP100 ABI3 GIMAP6 RASAL3 APOL1 GBP1 GIMAP5 ITGB2 SLAMF8 B2M GIMAP8 SELPLG CD68 CASP4
